# FOXH1 21741376 ChIP-Seq ESCs Human

Organism: Homo sapiens
Source: Enrichr library ChEA 2022
Set type: target genes near binding peaks of a transcription factor in ChIP experiments
Resource: https://maayanlab.cloud/chea3/

Genes (1589):
EEIG1, CRCP, PABPC1, APOBEC3B, PXDN, POU3F1, TH, VWF, PODN, RCN3, CACNB3, DNAH17, FBP1, CLSTN2, DIS3L, FKBP10, GAD2, BMPR1B, TMEM219, UBIAD1, SLC9A6, OTOP3, RPTN, REG4, TAS1R2,
DOCK2, HAUS7, PLA2G3, NPFFR1, DLGAP2, SLC25A17, NLRP12, GPR21, SBF2, OSBPL5, FGFRL1, DCTN4, SRF, OR9G4, SMOX, VGLL4, SPATA19, CPD, LDLRAP1, CD177, BDH1, XPC, MMRN2, TCP11, CPB1,
SP8, GRAMD4, GORAB, NFKB1, RARG, IFITM2, S100A2, BMP8A, AP2A1, KIAA1549, STXBP3, PCDHAC2, MDGA2, OR4N5, UGGT1, NME2, POP5, CWC22, DKK3, FGF1, SRL, EOMES, AWAT2, SPAG4, PDGFD,
TBC1D3F, MFF, SCRT2, FBXO4, NPAS1, SLC30A10, TAT, KRT2, CNOT12, NCK1, DDA1, DNAJC7, CEP164, CRLF1, ADH1B, PADI3, PMP22, MKI67, ACOT2, HUS1B, KIF3B, CXXC5, DUOX1, PAX6, CLEC14A,
UNC13D, DLX1, EDC3, FOXH1, IL22, PAQR6, FOLH1, MTF2, SLC16A9, NDFIP1, KISS1, PCDHB7, FAHD2B, CLCF1, DST, PDP1, CDC42EP2, ABR, HTRA3, OR6C75, PEX7, IL17A, POR, KLF6, POLG,
CCT8L2, ENPP1, MLYCD, ZNF311, MAP6D1, ST13, ELAVL1, SHROOM1, LPAR5, KANK1, STK36, GRHPR, KCNRG, WASF2, HSF5, ANXA11, CA5A, FGF8, NEU2, ZNF530, CALB2, KLHL8, CD1D, TAF10, POU4F3,
PAX9, DHRS7, RIMBP3B, ADAMTS18, SLC12A9, TSHZ1, MFAP4, SIDT2, KLHL24, CYP26A1, PIP5KL1, IL6R, KPNA3, AHCYL1, ESPN, ZNF41, TEAD1, GADD45B, UBN1, PDIA5, DVL1, ALDH6A1, TNK1, CACNA2D1, NRG4,
ZNF709, ALPL, SYT10, GPR35, SASH3, TIGD6, ARID1B, RPS20, CHST5, PMVK, MUL1, TLE6, CYP4F11, RAI1, LRRC4B, PRR5, ROBO4, CCL17, QTMAN, PPP1R15B, NAPB, KIAA1755, CLIP3, SMARCA2, ICOSLG,
THUMPD3, DDO, CSTF1, ANO1, DNMT1, ENTPD6, TLR9, SAMD14, ATL3, BCL7A, UBL7, TTC9, PTMA, EIF3CL, KRT13, PLS3, SCYL3, MAGEA9, CLEC3B, SPATS1, ASNS, SIGLEC12, RNF112, LARP4, PDGFA,
FBXO10, LMCD1, COPA, CRYZ, SLC15A1, IKZF5, APOLD1, GUK1, PIM1, ITIH5, USP47, ALDH5A1, FLNB, FASTK, ARG2, NWD1, NXF3, MINK1, GALNT4, SERPINA10, CRHBP, GNAZ, SCNN1B, MAP2K7, LTBP3,
PIK3R1, HRCT1, GPR176, PIGV, ZBTB43, UBXN2A, VPS13A, CLEC4C, MBNL1, SLC35H1, IFNGR1, ANAPC5, RHOQ, DVL2, CRB2, LGALS7, SPRY4, NEFH, PHEX, SNX30, KRT33A, YPEL1, LRP6, NET1, PHF11,
PSG11, DUXA, DNM1, PLK1, SLC6A6, ELOVL3, ZNF347, SOCS1, ZDHHC9, BRAP, TRIM69, TFAP2C, SOBP, GRHL2, DMRTA1, LTBP4, LBX1, LPIN3, SLC5A4, CCDC149, CCKBR, CCNG1, DHRS7B, SPTB, DYDC2,
HLA-DMB, SFMBT1, RND2, OR6V1, HAUS6, ITGB5, HERC6, MCOLN2, GDF15, ETFB, KCMF1, NFAT5, TINAGL1, SLC2A8, DLG1, NFIX, CST4, UBE2L3, AMPD3, YWHAQ, HCG22, PROK1, LHPP, HTR5A, SEC24C,
USP2, NEUROD6, NTAN1, DYRK4, OR8B4, RPUSD4, TMEM212, HMGB3, SEMA6A, TRIM29, SLC25A16, CEACAM16, PDHB, TNN, MLXIPL, NEDD1, ZNF586, TSPYL6, ANKRD10, PAK1, BEX2, SLC7A14, NUDCD1, SLC17A5, AMPD2,
PGLYRP4, HEYL, LDLRAD3, KRT78, CLEC16A, UQCRHL, GCK, FXYD4, FGFR2, CAV3, IDH3G, PTGIS, XRCC2, CREB1, NICN1, BAD, LBR, TMPRSS2, SLC25A38, MRPL4, SRGAP2, C1S, PRKAG1, ASF1B, PARD3,
FOXP4, SYT5, DCTN1, TTLL11, LCE2C, WFDC9, TMEM11, EFR3B, ZKSCAN3, MFN2, ARL17B, NOTCH4, ZNF284, MRGPRF, TMEM18, MNX1, CD9, CIAO1, ST6GAL2, RGS11, TRIM56, PLVAP, MFNG, DNASE1L3, PBOV1,
HLA-DOA, NANOS2, SYNRG, TMEM200B, HIPK4, ITGA11, ZNF74, PHYHD1, OSBPL7, DHX35, FABP1, TOMM7, IL4R, JPH1, ZNF608, CD84, DNAJC30, CD93, FOXN4, KLF12, TIMM10, MAPK4, STAT5B, BID, SNX3,
ABHD4, ABCG1, NT5C2, OR8B2, PISD, DNPEP, NOTCH2, LNPEP, MSLN, FEZF2, SGSM1, ZNF77, MYO7A, HP, ELOF1, COPS4, TOMM20, POMGNT1, EFCAB6, CYP20A1, PDRG1, LRRFIP1, RAB14, C1QC, NGF,
FKBP8, FZD2, LRBA, OSGIN1, NOL8, GCH1, CETP, IL18BP, FRMD4B, SV2B, THAP1, NPS, PTGR1, ZNF613, NHLH1, PTGIR, PPP1R7, OR1L1, RPSA, SH3BGRL3, PJA1, FKBP5, CRY2, LHX4, UBE2T,
BCL2L15, TAF1A, DMXL2, SCAMP3, ARSD, MAMDC4, PTH2, ADD1, FADD, TNPO2, NIN, SUSD1, VWDE, HPDL, GPR143, CTSD, PRPS1, ALLC, TMPRSS7, OVOL2, MAEA, TSPYL2, ZNF480, MPHOSPH10, TSPAN11,
GAP43, DDX50, PVRIG, IL20RA, CER1, N4BP2L1, ZHX3, TSPAN18, SLC22A10, PLD5, BPHL, CABP2, STRC, CARD11, SLC47A1, TSPAN16, SMCP, MGLL, PHOSPHO1, CLN6, FEZ2, ABCC2, CST7, DEFB116, OCRL,
HLA-C, SLC16A1, OPN5, CYP27C1, CSMD2, ARHGEF10, DISP1, ADRA2C, GOPC, SPATA9, RTN4RL2, HGFAC, CHRNA9, CRYGS, SSTR2, BAG3, FFAR3, N4BP1, HTR3E, PGLYRP1, PNRC1, TRMT5, ZP4, ELMO2, PAQR3,
MGRN1, CUL5, THNSL2, ZNF324, SLC16A12, CTSE, HSCB, EHF, SPINT4, HECW1, DAPK2, DNLZ, SARS2, AVPI1, RBBP5, CLEC18A, UTP6, TTLL4, TSC2, CLEC10A, TRNP1, NDRG3, RTN3, TRAF3IP2, RCVRN,
GATA2, NUAK1, ANGPT2, KIF24, TIMCC, MAX, ZFAND5, FAM110C, GPR183, YBX1, ZNF160, MS4A12, APOBEC3G, STX16, ABHD5, CRLS1, ARHGEF17, DNASE2, EPHB2, THBS2, JOSD2, CARHSP1, GMNN, ADM, BHLHE40,
PYHIN1, FBXO31, STIL, SLC26A11, STAT5A, MAN2A1, UCK2, ORM2, DEPDC7, ACAD8, SALL1, B4GALT1, TMED6, PLA2G2F, EIF4A2, GALNT6, PRPF3, TTC36, PAX5, SEZ6L2, AKAP12, PUS7, SMAD7, S100Z, TRIM66,
BHLHA15, KCNE1, PPP1R16A, KIFC3, AANAT, SMC2, GRHL3, ESD, CNTN4, CAPN1, ABCD4, FRS2, TMED3, HKDC1, CFC1B, SLC39A6, KDELR1, XKR8, KCNS2, KCNK10, SMOC2, SNED1, ZNF555, CNBP, ZNF808,
IGSF3, SMPX, SCARB2, NEUROG1, IQSEC3, UGT1A10, PHLDB3, MTHFR, CALU, WNT4, CDS1, PODXL, CA12, MMP25, FNBP1, ASB9, SRGN, TRAF5, RASSF1, HLA-F, SH3BP1, BCAT1, TM6SF2, DDX43, TP53I11,
MAPK9, ZNF622, KRTAP13-2, AARS2, PAMR1, ITGB7, RNF175, SLCO2A1, RAB8B, TUT1, UBE2J2, CAB39, NCKIPSD, TMEM80, RAD54L, MYO10, RASAL1, SSU72, MYOZ1, SLC27A5, FLOT2, EFCAB10, SPTLC3, HHLA1, HEBP2,
UQCRB, ELF3, RSF1, TLL2, ZNF24, MFSD6, DENND3, ZNF484, DBT, RNASE12, MRPL55, ASB2, CCNF, PRG2, TNFRSF13C, WWC3, TMPRSS13, FCGR2B, SESTD1, ERC2, SLC67A1, SLFN12L, LRRK2, RFX7, CRTC1,
EBF2, SCLY, DGKH, NUDT19, RETNLB, MBTPS1, TRIM13, NUFIP2, ZNF800, TGOLN2, EFHD2, TUBB6, WNK2, GK5, BGN, BCL10, SHB, MBD2, FAM184A, IRF1, NME5, PIK3C2A, RBBP4, OPRK1, WHR1,
IFT56, EML5, DNTT, TMEM54, VEGFA, PYGL, DERL3, PDZRN3, TTC1, EPHA10, TUBG2, SCNN1G, CYB5R1, HSPB7, NR5A2, B3GNT5, RRP7A, ALX4, PPP1R12B, ARHGEF1, DRD3, SPN, PUS10, URM1, TBCB,
DCAF6, DNAJB4, MRPS6, EPB41L5, OBSCN, TMC8, STK39, DYNLT1, ZC4H2, RBP4, IVNS1ABP, ANKZF1, OR10K1, TNFRSF13B, TRIM15, RPS14, TSPAN14, SCN3B, SH2D4A, PIP, SLC45A2, JSRP1, AASDH, CSF1R, UBR3,
RHEB, TBCE, MAPRE1, TMEM184B, ZNF487, MYCN, BIN1, CLMN, GALNT1, LSR, KIF4B, SLC5A7, FRAT2, OTUD5, ESYT1, PRELID2, ENOX2, ATR, CLGN, EXOC7, CEP57, TGS1, HDAC7, GNAI2, USP45,
RASGEF1A, GPR50, COL4A6, EXOSC6, CDRT15, OR52N5, SCN11A, PLEKHO2, LZTS1, CAPSL, FOXP2, SLC4A5, TRPM2, TPM1, ACER3, GALNT14, SLC29A3, PCDHAC1, MXI1, ZNF425, EGLN3, RILPL2, TECTA, ZNF491, MTMR10,
TXNRD3, ASAP3, PTPRC, SPMAP2, SAMHD1, RNF26, FOXA3, CLN5, ATP8A2, EIF4G3, NAAA, ZNF575, GSTO1, ATAD2B, FOXN3, YPEL5, STAM2, KCNH5, FBXL4, FBXL20, NOP2, ODF4, NDUFA12, MPPED2, MPND,
LAX1, CCDC134, ASB16, ST3GAL6, BAX, RPL39L, APOL2, SCGB1C1, BLM, ATAD1, SLC6A13, KIF25, PDLIM3, SLC35A4, PCTP, PHF13, SLC25A12, ADD3, CLDN19, FES, ANGPT1, CLIP2, CMPK2, FASTKD4, CHST13,
RHOBTB3, MESP1, TRAF4, DCPS, BCL6, CPOX, DEFB129, TADA1, HDAC6, ERCC6L, TAC3, ACADVL, NF2, PDZD2, TSSK6, APOBEC3C, COPS7A, TRPV2, ACSBG1, ANO9, AP2M1, CPT2, VAX1, PPIE, APBA2,
ZDHHC7, PRKAB1, SULT1C2, PCNA, PIWIL1, PSMD5, CD300A, GINS4, ARID3A, GRK7, ZNF449, KRT81, LRTM1, LINGO4, HAS2, CD4, TCEA3, INTS12, AJAP1, ANKDD1A, USP54, RNF144B, FRMPD2, KLK14, TMEM45B,
ADA, FBXL5, PDE7A, POFUT1, SUN1, SOHLH1, STC1, ERAP1, MRPL51, JAKMIP1, LYZL6, AGAP3, RPRD1B, FOXP1, PTPRM, INTS1, FBXW9, CUL9, TRAF3IP3, NFRKB, KREMEN2, ENC1, FHAD1, ATP6V1E1, TCF15,
MARVELD3, UBR2, ELAVL2, POTEE, MYL6B, CLIP4, FLVCR2, PTPN12, ITPKC, CPO, SLC6A17, FRAT1, GP5, NUDT7, GRIN1, SLC30A9, NFKBIZ, OR13F1, CACNG4, ABCA5, TGFBRAP1, APOBEC1, TMCO5A, KRT71, RNH1,
SLK, SENP5, DDX46, TP53INP1, SDHD, BAG2, PTTG1IP, SULT1E1, EEF1A1, PSEN2, MAP3K8, EBF4, TMTC4, FOXQ1, FERMT3, MREG, SYT7, LAD1, WIPF3, PRKAR1A, EGFLAM, OR1Q1, SDK2, MRAS, PLEKHA8,
R3HCC1, MPPED1, PKN3, HLA-G, FREM2, SH3TC1, MDH2, STX1B, PPP1R2, CTU1, TAF1C, CAMKK1, CD200R1L, STH, PRR15, SLC1A1, STK32B, PCDH1, PDE1A, GIMAP6, ZNF706, SLFN12, FCHSD1, CHST15, AGTRAP,
FBXW2, KLK7, SLC25A19, MYO3B, ZNF33B, NQO1, SCN10A, PPDPF, ZNF224, ZNF195, YAP1, MRPL38, SPATC1, ZNF614, UBR4, SLC12A5, TRIM4, FXR2, ANTXR1, TRH, OVCH1, TCP11L2, GOLGA6L1, PLB1, DUSP8,
ATP1A1, MPL, PRICKLE2, NEK4, DEXI, CTBP2, TIMD4, NFATC3, KLHL31, OR2B6, MYOG, DEFB132, PSMD11, CLCNKA, C1QA, SPATA24, ANPEP, SCGB3A1, STXBP1, CETN1, NDUFA9, AAK1, SYNPO2L, CBLC, MYOM1,
MYL6, NHSL1, APOBEC4, ENTHD1, ADAM28, DCD, CXCR5, VPS26B, INHA, KRT23, GGA1, NEUROG3, OTOF, GRPEL2, ZNF845, TMEM198, MTF1, PSIP1, GBP1, SFXN1, B3GALT5, POLR3B, RSPH6A, VAMP2, CYP27A1,
ZSCAN21, DIRAS3, PRMT6, VPS28, ZNF529, CACNB1, ACAP2, EPS15L1, HMX3, VPS8, CPVL, PDGFRB, CDH22, HMGA2, COL14A1, SIRPA, GRB10, PLEKHG4B, PITX2, CARD10, COMP, MXRA7, SLITRK6, RNF138, ATL2,
NODAL, CCND1, KCTD1, MEGF6, ERCC3, TRIM65, FGF4, TMEM89, DMC1, MBOAT7, C2, CREG1, GUSB, POLB, FER1L5, PKMYT1, DBNDD2, NFIL3, HLF, STK11, HABP4, TMED10, NGLY1, TRA2B, PLA2G5,
KCTD4, ACOT7, TTLL12, ZNF8, CHST8, RORA, BEND6, ZNF71, KLF15, ABCB9, SERTAD1, CKMT1A, OR8B3, ONECUT2, BSPRY, GPR31, C1QB, TSPAN15, PRDM12, WDR89, PDPN, TUFM, AMPH, VRK2, SLC7A10,
SKI, UGCG, ARGLU1, BEND7, MIXL1, NMS, KIFAP3, LRFN4, MKRN2, BMI1, SPATA7, DDX27, TIMM22, SLC38A6, GOLGA7, RGN, SOX15, DIXDC1, CHRNE, DPYSL2, COMMD9, NFE2L3, CLEC4E, CCDC93, GPM6A,
MYH9, CD164, RBBP8, ZNF703, ARL6IP5, HSD17B4, SLC24A2, RNF34, REN, HSDL1, SLC34A2, MYBL2, ZNF280A, TEAD4, GALK1, CD300LD, COMMD4, MPHOSPH9, KLK1, SLC7A5, SPATA18, KRT28, AGXT, CRISPLD2, CACNA1C,
CDC42EP1, DNAJB2, TCF7L2, UBE2J1, LCE1C, MED13L, AKNA, FAM20A, HABP2, DHX32, LGMN, C1QTNF9, MAPRE2, SAR1A, PKD1L2, PIAS3, NHSL3, MCAM, RHOB, PHLPP2, CLEC4M, ZNF609, SLC46A1, IER5, TIMM13,
RBM4, PRDM13, TSLIG3C, GCC2, EXOSC2, YTHDF3, TMEM204, NCALD, CHD9, OR5A2, TNFRSF17, AP1M1, TFCP2, CASP10, CGREF1, FAM181B, XPNPEP1, IL20, PDIA6, OTOR, CERK, MPP4, MBP, NUDT18, OR5M9,
SYT16, SLC38A3, ZNF785, FOXC2, FNDC3A, GPHA2, VILL, LAGE3, CLIC4, LILRA2, CCL16, PPP1CB, TNS3, PKP4, TMEM182, BCL7B, DAB1, POU3F2, SMG6, GLIPR1, COL27A1, MATN3, NGFR, WDR18, DMBX1,
GIMAP4, PRB2, HR, LDB1, USE1, PLAUR, SSTR3, MARCO, TTC3, PSMB2, KRTAP10-11, HSPB2, PTAFR, NMU, FOXF1, ZBTB7B, CST2, PSMC4, KCNJ6, RCHY1, RFTN1, GH2, CDC25A, MMS19, SAMD11,
ATP8B2, SGSM2, PDCD1LG2, NPFFR2, AP1S2, GDNF, PDE8B, HPSE2, KNTC1, CDC6, CIDEA, EGLN1, GPR155, LGALS14, KCNJ1, SLC22A25, COL9A2, ZNF660, MRAP, PLEKHH1, GATAD2A, SPOCK2, ARHGAP27, KTN1, PARS2,
UBASH3B, TFAP2A, IGFBP1, PWP2, GHRHR, SCRT1, FGF19, ST7L, MTOR, LTF, LGALS3BP, SPIC, B3GAT1, TMEM127, ACOT9, SOX1, STT3A, MRFAP1, MTMR1, CKAP5, ZIC3, NRF1, SYPL2, DPH5, PRC1,
GTPBP4, DLL1, PELI1, ATOH7, PRRG1, SYT13, CACNB2, LIMS1, WBP2NL, TNIP3, LOXL4, ACAT1, EP300, MAP2K1, GSN, CRNN, OXNAD1, RHCE, JMJD6, GYG2, RNF208, CPPED1, ZNF76, UTRN, CYP2A6,
WARS2, EIF2S2, GOT1L1, KRT222, CD83, GOLGA6D, FEZ1, NAPG, RIPK4, FSTL4, EXD2, ENPP6, GJB6, TUBB2B, BFSP2, PIK3R2, DDR1, OR10K2, ODAM, OR8S1, LMBR1, DHODH, FANCF, NR4A2, KRT79,
PPP1R14C, PARVB, TRPM3, KIF23, RAN, NACA, PIGY, DUSP13B, ZNF735, RAPSN, ZNF805, PMP2, PIF1, LRFN2, HMOX2, CHI3L1, NECAB2, VSTM1, SERPINA6, AP4B1, TMEM158, WDR47, ZNF791, RANGRF, RAB3A,
KRTAP15-1, SLC26A7, CRTAP, APOE, DTYMK, DAOA, ERBB3, TCF12, ARHGEF37, MPHOSPH6, TMEM217, RYBP, CHAF1B, EPS8L3, LOXL2, BTF3, ZNF761, VLDLR, SEC61G, FOLR2, TNFSF14, KHDRBS3, LDLR, BEST4, CRHR2,
TEX9, CD44, KRT86, LAPTM4B, CSNK1E, HS3ST3B1, HIPK3, DHX9, TRIM36, PPP3CA, NRSN2, ESRRB, KRT37, GRK5, SLC22A8, CAPZA1, TADA2A, MEAF6, ITPRIP, AP3S2, ATXN3, PRSS54, SPINK1, HDAC5, SULT6B1,
ZNF700, CNR2, HTR3A, FRMD1, DUSP9, CR2, TMEM98, TOR1B, TMEM229B, EIF4EBP2, XTBD1, ATF7IP2, NCOA7, PRAMEF19, NCKAP5L, RRAS2, ST6GALNAC4, GRTP1, HNRNPR, KRT24, ALG10B, PPP2R2A, PLAGL1, DMRT1, IFI16,
AIFM2, FAM167A, MFSD6L, EMCN, PRMT8, PIAS4, TMEM42, ST8SIA6, FNBP1L, KLF17, TECRL, TMEM132D, LYSMD3, ROBO3, RAP1GAP2, NXPH2, CKM, HHATL, PHF3, KDELR2, RGPD6, APOBEC3F, GRIK3, LRRC56, TRIB3,
SERPINB9, CPEB3, NKX1-2, CPT1A, ANGPT4, RAX, DNTTIP2, UTP14A, CHRNA3, TREM1, RXRA, ANKRD45, KLHL11, ZNF638

Study: PMID:21741376
